PFDN2
Homo sapiens, Enrichr library BioPlex 2017

Set type: proteins that physically interact with the named protein or belong to its complex
Resource: http://bioplex.hms.harvard.edu/

Genes (21):
DDB2, KATNB1, PFDN4, EYA4, LIMD1, PDRG1, DCAF4, DCAF12, WAPL, DTL, PIP5K1A, KLHDC2, PFDN1, URI1, CDC40, CDK17, KCTD13, SUPT6H, VBP1, UXT, PFDN5
